microRNA set: leukotriene metabolic process (GO:0006691)
Species: Rattus norvegicus
Database: miEAA, GO Annotations indirect mature

microRNAs (5):
- rno-miR-199a-5p
- rno-miR-344b-1-3p
- rno-miR-144-3p
- rno-miR-27a-3p
- rno-miR-181c-5p
